Disease: mitochondrial DNA depletion syndrome 9
Species: Rattus norvegicus
Database: Rat Genome Database disease ontology annotations
Description: A mitochondrial DNA depletion syndrome that is characterized by infantile onset of hypotonia, lactic acidosis, severe psychomotor retardation, progressive neurologic deterioration, and excretion of methylmalonic acid, and has material basis in autosomal recessive inheritance of homozygous or compound heterozygous mutation in the alpha subunit of the succinate-CoA ligase gene on chromosome 2p11.
Identifier: DOID:0080128
Synonyms: fatal infantile lactic acidosis; Mitochondrial DNA Depletion Syndrome 9 (Encephalomyopathic Type with Methylmalonic Aciduria); mitochondrial DNA depletion syndrome 9 (encephalomyopathic with methylmalonic aciduria); MTDPS9; SUCLG1-RELATED CONDITION
Parent terms: is a autosomal recessive disease; is a mitochondrial DNA depletion syndrome; is a lactic acidosis; is a Succinate-Coa Ligase Deficiency
Evidence codes: ISO sequence orthology

Genes annotated directly (2):
- Suclg1 (succinate-CoA ligase GDP/ADP-forming subunit alpha): ISO from OMIM; ISO from ClinVar PMID:16199547
- Suclg2 (succinate-CoA ligase GDP-forming subunit beta): ISO from ClinVar PMID:28492532
